Organism: Xenopus tropicalis
Source: Alliance of Genome Resources disease annotations
Evidence codes: IEA electronic annotation

Associated genes (5):
- hbe1 (hemoglobin subunit epsilon 1): implicated via orthology, IEA based on HBB (Hsa)
- hbe1.2 (hemoglobin subunit epsilon gene 2): implicated via orthology, IEA based on HBB (Hsa)
- hbg2 (hemoglobin subunit gamma 2): implicated via orthology, IEA based on HBB (Hsa)
- LOC101735171 (hemoglobin subunit beta-2): implicated via orthology, IEA based on HBB (Hsa)
- XB5745823 (uncharacterized XB5745823): implicated via orthology, IEA based on HBB (Hsa)

Further genes annotated to more specific terms (38):
LOC116412419 prdm1 ltc4s.2 LOC105946938 clu sftpa tlr9 il1b mmp9.2 tlr2 ltc4s pdgfb XB5952892 LOC101731336 tp53 anxa1.3 LOC100485927 stat3.2 LOC101731406 stat3 cfb XB5763442 nr3c1 fas LOC100496055
irak4 LOC100495470 anxa2 lta cftr sox2 LOC105946710 ccl4 gpx3 anxa1 smarcb1 cdkn1a cd274

Disease: paranasal sinus disease
Diseases affecting or involving the PARANASAL SINUSES and generally manifesting as inflammation, abscesses, cysts, or tumors.
Identifier: DOID:1352
Synonyms: disorder of nasal sinus; paranasal sinus diseases
Parent terms: is a nose disease
Child terms with annotated genes: sinusitis (24); Paranasal Sinus Neoplasms (14)
